Organism: Homo sapiens
Source: miEAA, miRTarBase mature

microRNAs (3):
- hsa-miR-1-3p
- hsa-miR-196a-5p
- hsa-miR-99b-5p

microRNA set: OAT
